BAPNA
Homo sapiens, DSigDB

Evidence: PubChem bioassay activity

Targets (2):
- DRD2 (dopamine receptor D2)
- DRD3 (dopamine receptor D3)
